Monocytes, Marrow
Mus musculus, singleCellBase

Papers: The bone marrow microenvironment of pre-B acute lymphoblastic leukemia at single-cell resolution
Tissue: Marrow

Markers, PMID 33154494 (2):
- Ctss (cathepsin S)
- Fn1 (fibronectin 1)
